Amyotrophic lateral sclerosis (ALS)
Homo sapiens, miEAA, miRPathDB KEGG mature

microRNAs (17):
- hsa-miR-125b-5p
- hsa-miR-126-3p
- hsa-miR-184
- hsa-miR-18a-5p
- hsa-miR-19a-3p
- hsa-miR-224-5p
- hsa-miR-2861
- hsa-miR-30a-5p
- hsa-miR-34a-5p
- hsa-miR-3622a-5p
- hsa-miR-365a-3p
- hsa-miR-3922-3p
- hsa-miR-4512
- hsa-miR-451a
- hsa-miR-5587-3p
- hsa-miR-663a
- hsa-miR-885-5p
